# inhibitory synapse assembly

Organism: Xenopus laevis
Source: Gene Ontology annotations
Aspect: biological process
Evidence codes: ISS sequence or structural similarity

The aggregation, arrangement and bonding together of a set of components to form an inhibitory synapse.

Genes annotated directly (1):
- fgf13.L (fibroblast growth factor 13 L homeolog): acts upstream of or within, ISS

Identifier: GO:1904862
Synonyms: inhibitory synapse formation
Parent terms: is a synapse assembly
